negative regluation of nuclear-transribed mRNA catabolic process, no-go decay
Aspergillus nidulans FGSC A4, Gene Ontology annotations

Any process that stops, prevents or reduces the frequency, rate or extent of nuclear-transcribed mRNA catabolic process, no-go decay.

Identifier: GO:0170075
Synonyms: negative regulation of no-go decay; negative regulation of no-go mRNA decay; negative regulation of nuclear-transcribed mRNA breakdown, no-go decay; negative regulation of nuclear-transcribed mRNA catabolism, no-go decay; negative regulation of nuclear-transcribed mRNA degradation, no-go decay
Parent terms: is a negative regulation of mRNA catabolic process
Regulates: negatively regulates nuclear-transcribed mRNA catabolic process, no-go decay
Aspect: biological process
Evidence codes: IEA electronic annotation

Genes annotated directly (1):
- ANIA_06651 (putative mRNA-nucleus export ATPase (Elf1)): involved in, IEA
